Organism: Saccharomyces cerevisiae S288C
Source: Saccharomyces Genome Database phenotype annotations

Genes whose perturbation gives this phenotype (1):
- FIS1 (Fis1p): null, classical genetics PMID:24393541

Phenotype: viability: decreased (trans-anethole)
Parent terms: is a viability: decreased
